central nervous system morphogenesis
Mus musculus, Gene Ontology annotations

The process in which the anatomical structure of the central nervous system is generated and organized. The central nervous system is the core nervous system that serves an integrating and coordinating function. In vertebrates it consists of the brain and spinal cord. In those invertebrates with a central nervous system it typically consists of a brain, cerebral ganglia and a nerve cord.

Identifier: GO:0021551
Parent terms: is a anatomical structure morphogenesis; part of central nervous system development
Child terms with annotated genes: central nervous system formation (2)
Aspect: biological process
Evidence codes: IMP mutant phenotype

Genes annotated directly (2):
- Erbb4 (erb-b2 receptor tyrosine kinase 4): involved in, IMP PMID:10655590
- Wnt1 (WNT family member 1): involved in, IMP PMID:2202907

Further genes annotated to more specific terms (2):
- Sptbn1 (spectrin beta, non-erythrocytic 1)
- Tigd5 (tigger transposable element derived 5)
